# M2 macrophage, Gall bladder, Gallbladder carcinoma

Organism: Homo sapiens
Source: CellMarker 2.0
Tissue: Gall bladder
Condition: Gallbladder carcinoma

Marker genes (3):
- CD163 (CD163 molecule): experiment (PMID 34171432)
- IL10 (interleukin 10): experiment (PMID 34171432)
- MRC1 (mannose receptor C-type 1): reported as CD206; experiment (PMID 34171432)

Cell Ontology: CL:0000890
Papers: Single-cell RNA-sequencing atlas reveals an MDK-dependent immunosuppressive environment in ErbB pathway-mutated gallbladder cancer. Journal of hepatology 2021 (PMID 34171432)
